GO term: Atg1/ULK1 kinase complex
Species: Rattus norvegicus
Database: Gene Ontology annotations
Description: A protein complex consisting of Atg1 (or Atg1 homologs e.g. ULK1, ULK2 in mammals) and Atg13 along with other proteins that regulate its function (e.g. Atg17 in yeast or RB1CC1(FIP200) in mammals). This complex has serine/threonine protein kinase activity and is involved in autophagosome formation.
Identifier: GO:1990316
Synonyms: ATG1 kinase complex; ATG1-ATG13 complex; ATG1/ULK1 signaling complex; Atg1p signalling complex; autophagy-initiation complex; ULK complex
Parent terms: is a serine/threonine protein kinase complex; part of cytoplasm
Aspect: cellular component
Evidence codes: IBA biological aspect of ancestor; IEA electronic annotation; ISO sequence orthology; ISS sequence or structural similarity

Genes annotated directly (8):
- Atg101 (autophagy related 101): part of, IBA; ISO
- Atg13 (autophagy related 13): part of, IEA; IBA; ISO
- C9orf72 (C9orf72, member of C9orf72-SMCR8 complex): colocalizes with, ISS; IEA | part of, ISO
- Rb1cc1 (RB1-inducible coiled-coil 1): part of, IBA; IEA; ISO
- Sesn2 (sestrin 2): part of, IEA; ISO
- Smcr8 (SMCR8-C9orf72 complex subunit): part of, IEA; ISO
- Tbc1d5 (TBC1 domain family, member 5): part of, ISO
- Ulk1 (unc-51 like autophagy activating kinase 1): part of, ISO
